TNF ALPHA PATHWAY
Homo sapiens, PTMsigDB

Category: NetPath pathway sites

Proteins with sites that go up (8):
- VASP (vasodilator stimulated phosphoprotein): S157 up
- MTOR (mechanistic target of rapamycin kinase): S2448 up
- AKT1S1 (AKT1 substrate 1): T246 up
- PPP1R1B (protein phosphatase 1 regulatory inhibitor subunit 1B): T34 up
- CREB1 (cAMP responsive element binding protein 1): S133 up
- STAT3 (signal transducer and activator of transcription 3): S727 up; Y705 up
- EIF4EBP1 (eukaryotic translation initiation factor 4E binding protein 1): S65 up; T37 up; T46 up
- PTK2 (protein tyrosine kinase 2): Y397 up; Y407 up; Y576 up
